# PMC5285448-NIHMS831184-supplement-6.xlsx-Sheet1-ATF3 ATF3

Organism: Homo sapiens
Source: Enrichr library Rummagene transcription factors
Set type: gene sets mined from supplementary tables of open-access papers
Resource: https://rummagene.com/

Genes (20):
- JUND (JunD proto-oncogene, AP-1 transcription factor subunit)
- SIN3A (SIN3 transcription regulator family member A)
- REST (RE1 silencing transcription factor)
- CEBPB (CCAAT enhancer binding protein beta)
- ELF1 (E74 like ETS transcription factor 1)
- CTCF (CCCTC-binding factor)
- MAX (MYC associated transcriptional regulator X)
- POLR2A (RNA polymerase II subunit A)
- USF1 (upstream transcription factor 1)
- ZNF274 (zinc finger protein 274)
- YY1 (YY1 transcription factor)
- CBX3 (chromobox 3)
- SP1 (Sp1 transcription factor)
- TCF7L2 (transcription factor 7 like 2)
- EGR1 (early growth response 1)
- RAD21 (RAD21 cohesin complex component)
- FOSL1 (FOS like 1, AP-1 transcription factor subunit)
- SRF (serum response factor)
- TEAD4 (TEA domain transcription factor 4)
- ZBTB33 (zinc finger and BTB domain containing 33)

Study: PMC5285448
